Esrrg
Mus musculus (genes given as human orthologs), Harmonizome dataset JASPAR Predicted Mouse Transcription Factor Targets 2025

estrogen-related receptor gamma. This gene encodes a member of the estrogen receptor-related receptor (ESRR) family, which belongs to the nuclear hormone receptor superfamily. All members of the ESRR family share an almost identical DNA binding domain, which is composed of two C4-type zinc finger motifs. The ESRR members are orphan nuclear receptors; they bind to the estrogen response element and steroidogenic factor 1 response element, and activate genes controlled by both response elements in the absence of any ligands. The ESRR family is closely related to the estrogen receptor (ER) family. They share target genes, co-regulators and promoters, and by targeting the same set of genes, the ESRRs seem to interfere with the ER-mediated estrogen response in various ways. It has been reported that the family member encoded by this gene functions as a transcriptional activator of DNA cytosine-5-methyltransferases 1 (Dnmt1) expression by direct binding to its response elements in the DNMT1 promoters, modulates cell proliferation and estrogen signaling in breast cancer, and negatively regulates bone morphogenetic protein 2-induced osteoblast differentiation and bone formation. Multiple alternatively spliced transcript variants have been identified, which mainly differ at the 5' end and some of which encode protein isoforms differing in the N-terminal region. [provided by RefSeq, Aug 2011] (NCBI Entrez Gene Database, 2104)

Link: https://ncbi.nlm.nih.gov/gene/26381
Set type: transcription factor
Association: target gene-transcription factor associations predicted using known transcription factor binding site motifs
Measurement: association by computational motif search

Genes (2500):
PRAMEF7, SYCP3, VN1R5, IFNA7, KLK1, ZNF34, SPIN2B, MSANTD5, KRTAP4-5, EIF1AY, DEFA6, PRL, MRGPRX1, MAGEA10, SPOP, OR5P2, CYP3A5, OR5B3, SSX4B, ZNF429, ALYREF, OR8K3, HSD3B1, LILRB5, KRTAP4-3,
FBXW12, CSTA, RDH16, CLDN34, H2AL3, CDC5L, FAM9B, GBP6, RNF26, SERPINB9, GZMB, OR5AN1, OAS1, OR4C15, OR2AG2, PRSS2, SPATA31F1, SLC22A9, OR4A16, CD300LF, SULT2A1, LOC107987479, TAS2R14, SIRPB1, OR5H15,
KRTAP4-1, CMTM1, CELA3A, CES2, ZNF845, OR4B1, SLFN12L, POTEA, SENP2, GDNF, OR10AG1, PCDHB5, H2BC13, H4C15, OR7E24, TRIM5, SRP54, ZNF233, KRTAP10-11, AKR1B10, H2AB2, AADACL4, PHF11, C4A, OR2H1,
TCL1B, UGT1A7, KRTAP5-2, OR10AD1, ZNF724, CYP4F8, OR1N1, AOC1, BCL2A1, IRGM, MS4A6A, NLRP4, CLEC2D, NAT8, DDX59-AS1, SPAM1, OR2AK2, DSG1, APOL3, IFT70B, PPP1R9B, CYP4B1, OR2D2, OBP2B, PPP1R2B,
MMP1, VN1R4, C1R, ENO1, GSDMA, ACAA1, TXN2, FPR2, GJD4, SERPINB6, NR0B2, SPINK9, ZNF780A, OR2AJ1, RTL8C, SPNS1, COMT, ACAD10, SLC38A1, SERPINA3, OR4F17, SLCO1A2, CDH17, UGT1A3, LCE5A,
CHIA, SLC6A11, ADAM20, GNRHR, CES1, RAMAC, DMBT1, PRR23B, OR4C46, OR14C36, LRRC61, KRTAP13-3, EBF4, ERVFRD-1, OR4D2, CD209, UGT1A6, CBR1, DPEP2, PLP2, ADRA1D, ITPKC, OR7A17, FUS, VPS72,
OR4X2, KRTAP5-11, SLC22A13, CEND1, PRRC2B, COMTD1, PM20D1, PLB1, PLIN4, TRH, BGLAP, SLC60A2, SGK3, DDI2, ACP4, MUC3B, OR5D18, OR3A1, OR5P3, FAM237B, HEYL, AARS2, TNFRSF1A, HSP90B1, CLEC4C,
SERPINC1, TRAPPC12, OR10A3, OR9I1, EIPR1, GPR142, SDSL, SEC14L3, ECI2, CLCA4, DQX1, MIOX, PNMA8B, MRPS35, GALP, KBTBD4, NDUFS3, OR8H3, PHKA1, FAM177A1, ACOT1, PSMB11, OR4E1, FBXO39, BAG3,
NDUFAB1, TLCD5, LRRC69, OR5K3, OR7G2, SCO2, LRRC25, KHDC1L, PAQR6, NUDT16, DNPH1, PRRX2, NNT, GPR155, DNMT3B, UBE2W, PSPN, UQCC5, LAMTOR5, JMJD1C, TMBIM1, PDPK1, C1QTNF5, UCHL3, LY6S,
CYP4F2, MKLN1, OR10W1, SPMIP2, NEK10, OR6B3, OR8G5, ZFAND1, ERH, TAS2R13, TRMT44, PSME2, ENDOU, SH3BP1, CYP17A1, TMEM147, STYX, PRXL2B, OTUD6A, H2BC4, DEFB131B, CROT, TXNRD2, CD200R1, PRDX5,
SGPP2, HRC, TPSB2, OR4X1, RGS9BP, DPP7, OR5AL1, ASIC2, ZNF721, KLRC1, OR7G1, ROMO1, CD300C, NAPSA, MCRIP2, ATP6V0D2, CDC34, TSPAN32, ATP5F1E, MGST2, CXXC1, ATXN2, NANOS3, ACOT9, SAFB2,
INCENP, GUCA1B, KCTD21, VWA3B, TRMU, OR2T5, PRSS55, SPINT4, RNASE1, CSTB, SMIM22, HERC1, TCAIM, TRIM6-TRIM34, TRPM6, EIF5A2, SOWAHD, CYP2F1, CFAP276, TBXA2R, TMEM161A, TMEM242, SRGN, RABEP1, IGFLR1,
OR10A2, DRC10, RHOG, DDTL, PEX11G, ZNF597, ATP6V1F, OR7G3, PRNP, PON3, LDHD, DENND2D, CCL27, ABCB1, GPAM, APOC3, TRPM4, MBOAT7, MLST8, PURA, FGF9, NECAB3, BLTP3B, ACSBG1, ABHD14A,
CYCS, IL36B, FXYD2, LDHB, FUNDC2, UXT, LYZL2, APRT, CCR1, CES3, KLHL40, SHBG, PIDD1, MTHFD1L, SUPV3L1, SPOCK1, SLC39A2, SLC25A35, ANAPC15, MAN1B1, CALML5, AURKAIP1, PRRC1, CEACAM19, SLC25A34,
CST3, MLF1, RSPH3, LOC112694756, CAPRIN1, ATAT1, SERPINA1, SLC10A5, SPTBN4, NOL3, LOXHD1, PTH1R, MRPL37, METAP1, ERCC5, COLQ, ALDH3B1, RSPH10B, GML, TEX13B, TMEM17, IL11RA, LRIG3, EPB41L4A, TPCN2,
ZNF775, MAGEB6, FILIP1L, CTAG1B, ANKRD13D, VSIG10, SAYSD1, EMC9, MAPK9, IDI2, ISCU, SART3, H2AC4, CPNE2, CLCN7, PTAR1, ENTHD1, LIN7B, SYT15, SLC45A4, OR56A4, MSLN, PPP4R3C, ZNF143, TLE2,
MELTF, TBC1D13, CCDC22, C1QTNF9B, MICALL2, LCK, ZNF148, IFNL2, PDHA2, TOMM6, WDR54, TACR1, PFKFB1, AHSA1, SEMG2, BPIFA1, PDLIM4, TRIM72, MYRF, TPGS1, FAM149A, KCNA3, KCTD14, EIF4A3, DNAJC5G,
CXCL3, ALDH1A1, PPP1R27, GPRC6A, LRRC37A2, OXCT1, GTF2B, OR5T2, ALKBH6, HSD17B4, BTNL2, ZFPM1, PALMD, THEM5, OR6C70, S1PR4, TMEM171, GAPDH, LENEP, G6PC2, TINCR, SPMIP1, OR51Q1, CHCHD2, LETM1,
PRLR, MOB1A, MTHFD2, ABCB11, SLC25A2, RD3L, TASL, CS, FKBP6, ZMYND15, MBD4, QRFPR, TRPM7, MDFIC, ALPP, LEPROT, TRIM40, DPPA2, PFKFB4, IL21, NOL12, BPIFA2, GDF15, H2AC21, HTR2A,
C1S, SETSIP, NDRG4, NIPSNAP3A, SLC5A4, NCAPG, SPCS3, HAL, UGGT1, MAGEE2, SLC36A2, BROX, CDCA4, TMT1A, PRR5L, UNC13D, GOT1L1, OR9K2, PRKCSH, UBE2Z, GTF3C1, POMK, TMEM185B, MYH6, OR5A1,
DEFB132, RRH, DNASE2, TERT, SETX, PDE6H, TP63, RGSL1, FNDC8, MRPS25, STC1, BLNK, PLD6, COX6C, ATP5MJ, CLEC12B, RRN3, TMEM92, SAXO5, TMEM161B, ECSIT, PRDX3, OR4S2, KATNAL2, SIRT3,
SLC25A19, ANO8, LRFN4, GALNT2, MALL, FBH1, PEX39, DEF6, NDUFA10, HSPE1, GOT2, IST1, OCEL1, TBC1D21, EIF4E, NPPC, EVC2, COPRS, SLC25A39, AANAT, DHPS, LPA, BRMS1L, OPTC, F8,
DMWD, IL15RA, TMEM120B, HAVCR2, LNX1, TPST1, AARS1, GAPDHS, SNRPA1, RETNLB, TPCN1, USP35, H1-8, ARHGAP19, KANSL3, ARL15, MMP12, RASSF9, ZNF2, TTC36, SPICE1, PIAS2, NPR2, RFC2, B3GALNT2,
ATP1A4, MAGEB16, TRMT9B, MMEL1, ODF1, AMHR2, PTPRCAP, FZR1, SFXN4, GPR143, CD69, SAXO1, SOAT1, TRIML2, BNIP2, CRYBA4, CPLX4, SMCO2, CHPF2, POLR3F, BTBD16, IPCEF1, TP53INP1, ZFAT, PNPLA8,
CPXM2, MS4A13, ABHD14B, PAM16, PNLIPRP1, SLC5A7, MTHFD1, NXPH1, NDUFA2, TAF1B, DIRAS1, ATP1A3, OR6C65, LRP12, COL9A2, LRRC46, HDHD3, SSTR5, SUPT20HL2, SBSN, GAL3ST1, CCL21, PNOC, POLRMT, GPR162,
PPP2CA, SMIM12, CTSH, WWP1, SNX20, ZNF274, MAPRE3, BPIFB1, AFG2B, NDUFAF1, SDHAF1, PLSCR3, KLRB1, HPDL, OR10X1, SNAPC5, TIMM50, PNLIPRP2, MED19, FAM151A, PLA2G15, PRKD2, HADH, TSEN2, ASB6,
CIDEA, TRMT2A, RANBP1, DSN1, UPK3B, KCNG4, DDIAS, SCN4A, CYP4F12, SEC14L5, BCL7A, DMTF1, IL33, BLVRA, METAP2, FHIP2B, FHL2, CDHR5, SUN1, HSDL2, PLA2G2A, CMC2, CENPN, MINK1, TUFT1,
FABP3, CCDC32, PDE9A, KIAA0040, LYPLA1, MLXIPL, TMEM91, GATA6, SPACA7, NRG4, TMEM266, ZNF768, DOC2A, XCR1, ST8SIA3, SLC25A21, GSDMC, MYCBP2, ATP6V1C2, ASCC3, PSMB5, PLP1, OR2A14, ANXA6, LPP,
IYD, B2M, PYROXD1, NR1H3, ACP2, TRIM47, SLC23A1, HLA-DRA, AIG1, TAAR8, BLOC1S6, SYNPO, NPRL3, PXMP2, APOO, FFAR4, DOP1B, STK38, KCNJ14, TMEM131, PLIN1, LETMD1, KRT25, FKBP3, TUBA4A,
TFPI2, INPP5F, UGT2A1, GKN1, TTF2, ACOT8, PKN1, SLC30A3, MTARC1, SLPI, DDX51, NOC4L, TTLL8, LY6G6F, SNN, MRPS2, LRRC14B, MED12L, PRKAR2A, CCDC68, SLC15A1, UCP1, LRRC74A, SMARCB1, OR4A15,
ABHD17C, BCL11B, CCDC33, AHCY, DIDO1, TARBP2, SKAP1, ACY3, CCL22, S1PR3, GALNTL6, WDR77, DPH1, MRO, PPP1R42, RNASEH1, HAMP, BPIFC, COL2A1, SPAG4, H1-2, ATG4A, CDAN1, HNMT, AGBL4,
CXCL16, SLC5A10, CEP295NL, PACS2, DEFB119, SCT, CD300LD, NR1I3, CCNJL, LRR1, MAGEB18, LRRC66, MYZAP, SHISA4, STIP1, CTPS2, EIF4E3, FMO1, NAA80, MSANTD4, BPIFB6, AMOT, SERPINB3, SLC2A2, SSH3,
HDAC5, PTTG1, RCAN1, MAPKAPK3, FTMT, SHISAL2A, MAPKAP1, WNT2, PARP9, RNASET2, LCT, TMEM270, SLC30A8, FRAT1, CDX1, ELP5, LSM4, HINT1, ARHGAP8, RUSF1, PXMP4, AP5B1, FMN2, FABP6, SLC48A1,
CYP2R1, TAS2R46, PAX9, TRIM27, OPCML, CCDC28B, PDHX, KCTD19, TFF1, SMYD5, HIGD1C, DUSP18, TIGAR, ENTPD8, C1QTNF6, YJEFN3, OR2Y1, WDR83OS, PGBD1, NOL6, RPN1, ADGRG3, CPA6, SLC25A5, PDCD1,
CIMAP3, EMP1, ZNF469, LRTM2, FTCD, SLC4A1AP, PFKM, IL17F, STK16, GLB1L, DLGAP1, SLC6A12, RTP3, MOGAT2, SYSRN, EPHX1, PLEKHG4, FBXO21, ZC3H10, S100A9, DPH2, ACRV1, WNT10A, ZNF691, FOXQ1,
NEURL3, GCGR, P2RX7, FAM90A19, FTL, RNF7, ZC3H12A, CD8A, ZNF473, SDHAF3, CHCHD3, TMEM74B, NDUFS6, MRPL36, RNF126, CRYGB, MFAP2, FAM114A1, CERS6, MTCH1, CENPI, RBBP7, TECTB, GAS2L2, RRAD,
GTPBP6, HACD3, OXSM, SH2D1B, PSTK, RILPL2, RAB3B, MORC2, CCDC24, UROC1, PHACTR1, LYZL4, RXFP2, TCF23, POFUT4, MRPS18A, DSG2, XKRX, SAP30BP, CEP41, ERLIN2, GPR119, PIGK, LRGUK, C5AR1,
KHK, TRAF3IP3, FXR1, KICS2, ALKBH5, PCDHGA5, TEX13D, S100A2, SLC6A20, LRRC38, MRPL47, ANTXRL, DBR1, CCDC69, PCK1, SERPINB1, FDFT1, FITM1, TTF1, NAV1, TMEM50B, PLCG1, AGTR2, ZNF879, BHLHA15,
HLA-DMB, TLE1, PRSS56, ZYG11A, ZNF76, ELMOD3, RETSAT, RIMBP2, PHF24, SMIM46, FGF1, IL21R, INPPL1, OR56B1, TGFBR3, SETD6, TM4SF20, MYO1F, FITM2, ELF3, MLH3, BRIP1, PLG, CTHRC1, GTF3C2,
TP53RK, VIPAS39, OR10G3, ENTPD4, ZFR2, TLCD4, INSIG2, CNTFR, DLAT, SNRNP27, FAM222B, OR10K1, EIF3I, TMEM234, OR4K15, ARHGAP1, GPR55, BBLN, LHCGR, PES1, SLC25A3, SYNJ2BP, TESC, VRK1, ANGPTL2,
PCSK1N, CLDN7, OR10Z1, TONSL, OR52H1, PHB1, CLPS, CFH, GSTA5, DDX55, PKIA, RASSF6, DNAJB5, DSCC1, MARCHF8, CERS1, WDFY4, GPNMB, CARD9, KCTD15, ALKBH7, ANKLE1, BMPR1B, TECPR1, TPSG1,
TMEM210, IFIT2, XPA, TPTE, RIPPLY2, MRPL34, KLK12, DDIT3, LMBR1, RBM25, CDCA7L, SENP7, PRR18, CCDC30, KIF3B, COQ10A, AKAP3, U2AF1L4, TTYH1, OR5M1, GBP2, XRCC1, PINLYP, POLR1A, PSMC1,
LRRIQ4, HOXD8, TPX2, UBR2, ARMH1, BIRC3, RUNX3, IKZF3, HSPA9, MMAB, ZUP1, OR8D1, AIDA, LYZ, PLA1A, C6orf89, ZNF770, TOP1MT, TMEM72, C5, NAPRT, VPS35L, ITM2B, OR10G2, RCAN2,
ENPEP, NMRK2, CIMAP1C, IBA57, MRM1, KPTN, AGMO, FANCG, PSMA7, GMFB, BRI3BP, SIGLEC9, GJB5, MIDN, ZDHHC4, SP2, ZNF747, LMAN1, CADM2, VCAN, GNPTAB, DRAM1, SLC17A2, DDX11, AICDA,
MCFD2, PLPPR2, MCM3AP, TRAPPC3L, EPHA2, CLCF1, CA1, KNCN, TES, RPS6KA2, SCGB3A1, FOLR2, ABCC8, PPP1R3D, FAM217B, C1QL1, GPR35, BOLA1, MOAP1, LYSET, SLMAP, FRZB, SFT2D1, POLR2F, MRPL16,
RUBCNL, MMD, PCTP, HNRNPH2, MORF4L2, TEPSIN, ITIH3, ATAD3A, SYT4, SH3BGRL, IL31RA, AP1S1, DEDD, RTEL1, IGSF9, SPEM1, OR2W1, CLCN2, POLR2H, FBLN1, AHR, OR1B1, CENPQ, MMP28, NKX2-5,
EMB, USP25, IL6ST, SMPX, HAS3, CYB5B, FOXN4, RTL5, CPT1A, ZC3H12B, MS4A8, ARTN, NCKAP1L, CIMIP2C, CARD11, FAM25G, DAAM1, ANKRD44, OR5D3, OR8B12, CNOT8, PKP2, GZMM, WHAMM, OR1I1,
ZNF420, NFS1, OR10H2, SLC17A7, ARHGAP36, STK4, RNPC3, ZMPSTE24, SEMA4B, ATP5MC3, TRIM28, KDF1, TMEM39A, SOD3, NLRP1, AIFM2, DCT, RAD54L, TAAR2, CGN, ODAD2, EMC3, FANCD2, MAPK1, METTL24,
MTRES1, GPR68, SPEM3, CPPED1, TNFRSF10D, CASP6, OR10C1, ATP5PO, GNA12, SYNJ2, GLS2, CBARP, PIP5KL1, PSD2, KPNA1, TBC1D2B, OR4C12, IARS1, TXNDC11, UQCC1, ATP2A1, TFF2, AIFM1, CHCHD6, ZNRF2,
NPAS1, ELOVL6, PLCD4, AGGF1, SLC37A4, TIMM9, KIAA0586, HES3, VMAC, COIL, CCDC148, PDXK, CSF3, PANK1, HEXA, THUMPD1, ARX, LIMS2, MVP, KRT7, TBC1D9, DYTN, WDR24, PGAP6, APOC1,
DHCR7, ATP5MGL, ZNF644, CDIP1, FBXO27, AKAIN1, ANKRD16, FPGS, EEF1A2, C1QC, KY, COX5B, PSMD13, POFUT3, ERG, PCYT2, TMEM35B, STMND1, DPP3, OGDHL, RNF167, LZIC, NMNAT1, NEK2, MRPL10,
HELT, MAGEC3, TAPBP, AQR, CEL, GADL1, YKT6, SMIM39, AFG1L, CYP19A1, GNPDA1, GPR161, MEIOB, DGKE, COX6A1, CCR6, FOSL1, THAP4, BAX, NELFA, GPCPD1, PDE4A, NDUFC2, LRRC41, UQCRH,
WDR59, DUOXA1, KISS1, MRPL46, HSPD1, FCRLA, NACA, OR8D2, TGFBI, RILPL1, HEBP1, FAM234B, SIAE, PRIM2, ANGPTL1, TMEM278, FAM199X, FOXRED1, GAS7, TRAPPC6B, H1-5, SYT12, ETFBKMT, OGFR, OXT,
WDR55, OXTR, CENPP, GRHPR, TWF2, UBE2V2, EPHB4, YJU2, NICOL1, APIP, TTPAL, OR51F1, PROC, MRPS5, BRSK1, AP1G1, STARD4, GPR141, PTPN7, BCL2L12, TOMM40, BSG, MUSK, GUCY2C, AMBP,
PROM2, HAX1, UNC45B, NR1D2, OR5AC2, PGF, NLRP9, ZIC3, LIMK1, CD164, SLC6A6, SSTR2, KIDINS220, IFT54, IRX4, FBXO15, WDSUB1, SEC31B, CROCC2, LZTR1, VPS25, IFNGR1, JPH2, OR11A1, GLT6D1,
SAXO6, UBQLN1, ACHE, SHFL, UGT2A3, EIF2AK4, ATP13A3, SLC2A7, HCN1, TEX38, CACNA2D4, ABCB10, KDM4C, CLUH, TBCK, AIMP1, AKAP17A, DPH7, IDH3B, CRB2, KHNYN, TLR1, GABRD, USP21, FKBP8,
PCGF5, TIMP3, FOXL3, RWDD2B, TRMT10A, TNFSF10, PLA2G4D, IL9R, MPHOSPH9, MTRFR, ENTPD3, TBX22, LDLR, PDILT, TAS2R42, CWF19L1, TMEM220, KCNK9, PDE11A, ENPP1, OR4L1, PRPF6, ITGAX, TMEM64, MRPS15,
ASAP2, RTL9, LIPT1, HSPB8, COX7A2, SH2D5, KLHL6, COX6A2, GOLGA1, HADHB, HADHA, OR52N2, ADGRF3, ZNF628, MRPL4, HTRA1, TSNAX-DT, HNF1A, RNF19A, ADD2, KLHL33, SPATA45, SLC35B2, DNAI2, ABCC12,
DKK1, VWCE, CCL23, TMEM35A, ZNF316, OR5AP2, DBNDD2, FXYD1, PADI6, IRF4, TMEM182, IL22RA2, MEDAG, JAG1, SNX24, GPIHBP1, OR2AT4, POM121L12, DOT1L, PPM1A, RMDN2, ANGEL1, CUZD1, DGKB, HEBP2,
OR51B6, CFAP161, HDX, SDHD, TIMM8B, CDK2AP1, KCNS1, KCNA10, DHCR24, SSUH2, CHRM5, DHX8, ZNRF1, IL18BP, TOM1L2, TMX4, NCKAP5L, GPT, PPY, PLN, ARHGDIG, PPP1R26, ZMIZ2, INTS1, BTBD2,
MAP6, PSD3, PLA2G4F, STX8, CFAP52, PCSK4, AS3MT, AIPL1, GCSH, CD79B, IVD, SNX17, ZC3H14, XRCC2, NXF2, OR6C76, PRCP, ACTG1, CCDC106, ZNF865, GPX7, PRSS33, FEM1C, BLTP3A, CRYGA,
ZSCAN21, NEDD9, WFDC11, NDUFS8, CHD9NB, MAOB, CCDC185, PIGU, AKR1B1, AURKB, CPSF3, CDK19, RPP14, HTD2, CTXN3, C1QTNF3, AK3, KLHL30, BATF3, SLC9A1, YAE1, ARHGAP9, NEU2, LRRC18, HEPACAM2,
VPS50, TDRD12, PDE4D, TFDP2, SLCO4A1, VSIG4, PHYHIP, DHRS7B, ETF1, STPG4, ANKRD37, MIER1, HDAC8, GP6, ACADL, PIAS1, MMP25, OXLD1, CCDC137, VWF, IL1R1, SLC12A1, G6PC1, SLC71A1, CEP135,
TMSB10, ELOF1, EFTUD2, OCA2, RAPGEF4, FASTKD2, ANKMY1, SMIM47, CIMIP4, ITIH2, KCNE3, PARP1, TIMM10B, ADCY7, MYEF2, EEA1, TAAR9, OR4D5, ATP7A, EIF2AK2, CERS3, DPH3, OXNAD1, GTF2H2C, DAGLA,
RHBDL1, TMEM126B, COPS3, OR51V1, LIF, SLC9A2, OR4C3, SLC2A8, TMEM268, SSR4, IDH3G, LRRC8C-DT, SLC6A9, SLC27A5, DVL1, TET3, TESMIN, TMEM50A, ASB13, ATP5F1C, AMBRA1, RCC2, GJB6, EML2, ATRN,
ZMYM1, NFILZ, KRTAP4-12, ADAM21, PKMYT1, SECISBP2L, MRPS31, ACTR3B, CHRNA4, DDX19A, PRELID2, NUDT19, CNGA2, NANOS1, PDGFRL, GALNT5, CRACR2B, FOXJ1, PXYLP1, RXFP4, SLC20A1, LMO3, ZFP36, ACBD5, ARPC2,
RBMXL1, BRCC3, MTARC2, FARS2, LYRM4, CIB2, COX14, ZFP30, OR8D4, SCARF2, CFAP100, FOXI2, OR2V1, INTS10, NSMF, CHMP6, WASL-DT, NCR1, CBX1, CUBN, NGRN, GPM6A, ACE, ARPP19, RBPMS2,
POC1A, SHD, PEDS1, EPG5, IGFBP1, KRT16, SPTLC3, CKMT2, TNS4, OSCAR, RPF2, DNAJC15, CMYA5, KMT5B, RPS17, TMPRSS6, IZUMO3, PRKRA, GNAL, TRMT61A, OR5D14, CYGB, SPART, CTU1, DNAJC17,
TRAPPC10, TTC28, MDH1B, CDKN2D, SPON2, GSTM1, WEE1, GSTM4, VASH1, SERPINA2, REM1, CCL2, TSPO2, STS, ADPGK, ANO5, TMC6, TMC8, ALX4, PSTPIP1, GUCY1B1, PDIA2, PKD1L2, PPARA, GSTK1,
GIMAP4, RXRB, SLC39A7, ANKS3, DNAAF8, YBX2, ANAPC1, MRPS34, SCP2D1, RPS14, TMEM63C, MAN2B2, CRAT, DMRTA2, KPRP, SLC25A36, KLK6, IGSF23, HINT3, ECHS1, AKNA, PAPOLA, OR1A2, YPEL1, KCTD20,
CLDN4, TSBP1, ARFIP2, NUP210, SLC34A1, TBC1D9B, ANKRD13C, LCTL, PCK2, CALCOCO2, TUBA3C, RB1CC1, TBX4, SLC2A12, PTPRC, EXPH5, REEP4, TEDDM1, FMN1, TCF7L2, RAC2, TOGARAM2, GGCT, MSANTD2, REG1B,
NOL8, CDKN3, ZNF579, CMA1, SMIM9, DNAH12, SSC4D, ZNF445, NIBAN3, LIMD1, MRPS18B, PPP1R10, GNG8, TRIM23, TAS2R10, NPFFR2, NUDT15, ACCSL, MCM7, ENPP6, BZW1, DTNBP1, CRISP2, IPO11, POLA2,
HEXIM1, TXNL1, SLC25A27, TCP10L, BICDL2, ASB16, EFCC1, SEC24B, TNFRSF11A, SMIM18, PSMF1, MAP4K5, EID2, OTUD3, FGF23, VPS39, GSX2, DDX60, HUWE1, PPM1K, MRPL51, NCAPD2, GRAMD4, MPIG6B, GPR82,
NR0B1, UEVLD, TMEM61, CSRP1, PPIB, NOSTRIN, TVP23A, PYGM, TMEM184C, TRAP1, FUT7, GNG11, REC8, CD93, SLC38A6, TRMT5, TRAFD1, SNX31, ATP1A2, NPHS2, TENT5D, MYO1G, GFY, NHLRC1, LIMA1,
N4BP3, EFCAB6, ARL14EP, APMAP, CXCL10, ADORA2A, KDM5A, PACRG, PRKN, HTR1A, NEIL2, TNFSF18, DEFB110, TPD52L2, IQCC, GSTO1, CIAO3, CCDC47, LTF, COL3A1, ATP13A4, BTBD8, EVL, ABCC1, DERL3,
RAB1B, SPOCK2, IL19, KCTD7, GNB5, HMG20B, BNIP1, HMCN1, PZP, DDR1, KCNH8, HGSNAT, DHDDS, PTOV1, EGFL7, PCMTD1, ACOX2, FIG4, SIDT2, DUS2, FBXL13, IMPA2, MAD2L1BP, PLK4, EXOSC9,
TMEM179, EPOR, ARPC1B, GATA1, CHEK2, ADGRG2, SEZ6, UTP23, PTDSS1, MTERF3, BAZ1A, APEX1, OSGEP, MTHFD2L, TLE6, GRID2, TMEM86A, FKBP2, OGN, PLAC1, ASB14, ARID5A, GRK3, STAT1, ALDOB,
UBE2Q2, ZAN, VTA1, CSTPP1, KIF18A, METTL15, ITIH4, SASH3, CELA1, LPGAT1, ACO1, CYSLTR1, DCAF13, DICER1, SCG5, CEP83, MDN1, GAD1, GAD2, SCAMP5, CEACAM16, DHTKD1, DUSP15, PLBD1, ASPDH,
HPCAL1, HYOU1, NOP14, PSMC4, TCF20, INCA1, SERPINB7, TGDS, OR52W1, SLC24A4, OR5J2, SVIL, PLEKHB2, NPL, ARRB2, SLC9A7, TM9SF4, TPM1, ANXA5, FASLG, RNF151, RPS2, SLC27A1, RAB44, DNLZ,
NCOA3, TNNI1, COG6, DUOX1, LOC124905743, DBX1, GRXCR2, ATAD2, KCNJ8, TSC22D2, UFM1, APEH, AGO3, OPN1MW3, FSCN2, TFCP2L1, TIAM2, ZPBP2, DYNLT1, KANK2, AADACL2, LCN6, HEXIM2, FAM110D, MPP2,
FBXO25, KRTAP8-1, COG2, BSND, FABP7, TCF12, TKTL2, PIKFYVE, CEP128, TSHR, TMEM94, SUPT5H, SERPINA6, SPIC, IL2, DECR2, VIL1, LDAH, ANO3, POGLUT2, CLDN3, VSTM4, PITPNM1, PAX2, ARMC1,
PTPN13, GOSR1, ACACA, TADA2A, CTBS, CA8, WAPL, LEO1, DRP2, PIGY, MUC19, DTHD1, AURKC, WASHC2C, SSBP2, KRT10, PPM1M, SYCN, APLF, PLK2, ASB5, MRPS30, RNF182, ISOC2, PFKFB2,
CYP2A7, LRRC36, LRRC58, NUDT17, NLRP2, PGPEP1L, MYCN, YPEL3, CCNDBP1, RNF122, ZNF740, ZNF385C, HAGH, SPTBN5, CLDN25, LY6K, PLXND1, SLC25A4, MUC5AC, TET1, CORO1C, PYCR2, TRIM33, TTC39C, CD48,
NANP, NINL, GNB3, TJP2, HBEGF, MCOLN2, GABPA, ATP5PF, SSH1, PHGDH, CBLN3, AGBL1, MSX1, SERPINB12, S100A11, ASB4, RIPPLY1, RNPEP, GMPR, FMO4, PRPSAP1, PPP1R21, NANOS2, NRN1L, ABRA,
REEP1, DISP1, ATP5MF, KIAA1191, MGAT4D, MAD1L1, NUDT1, OTOP3, RTP1, MILR1, SELPLG, SCTR, MANSC1, ZC3HAV1, DOK7, KLHDC2, LIPC, MANBAL, PABPC1L2B, OR4E2, HMGB4, COTL1, ZSCAN29, TUBGCP4, WFS1,
GRM1, POLR2C, LTV1, GAR1, ZBTB47, DMPK, VDR, HUS1, FAHD1, AFF1, SLCO4C1, TSG101, HSPA8, PLSCR1, TRIM16, AMBN, PPME1, C2CD3, POPDC2, SERPINE2, FGF7, C1QTNF2, TNNI2, PRKAR1A, LIPH,
LIN9, FFAR3, CH25H, CCDC81, AATF, CILP, EBPL, CLEC4M, FIBP, PEX19, HEXD, ARSK, SKIC3, PCDHA2, POU3F1, CUL4B, TMIGD1, STARD3NL, PSME4, LZTS1, PPP4R4, ATF4, ABCA13, FBXO33, RHCG,
FUCA1, ST14, ZNF322, IRGQ, RPL35, CTNNB1, NODAL, CCNQ, SEPTIN9, ZNF641, ARHGAP40, MYLK, MIB2, GARRE1, DPF2, GPR88, MCRIP1, ACTL6B, HSBP1L1, KIAA1614, CRX, ERN2, PHAX, DCK, LMTK2,
KIFC1, CMTM8, DHX34, KIZ, RAB5IF, EDNRA, PGLYRP1, CPA4, SARM1, RDM1, MOG, SERPINA7, IQGAP3, LYNX1, ALCAM, CCL8, CCDC13, ROBO2, ENPP7, SYNGR3, CCDC146, SLC39A3, NPM2, SLC25A42, FGL2,
CALML3, OBSL1, CCL24, CHGA, NCCRP1, PCDHB4, FAM167A, PIR, ELP4, IMMP1L, KPNA3, ATP6V1G2, PPP1R12A, ATP2A3, FFAR1, CHD6, UBE2B, PARP14, ARL6IP1, BPHL, RPS6KA3, PRPF8, CDC42BPG, MTSS1, KLHL18,
DPY19L1, CFAP141, DENND6B, FCER1G, BDH1, PLSCR4, NAA10, KDELR3, NCOA4, RNASE10, EXOSC4, NCOR2, HTRA2, VSTM2B, CLDN5, KLHL31, STOML1, TBPL2, BTC, AP5S1, PPP2R5D, MIEN1, NNMT, UROD, GTF2F1,
IRF5, HDHD2, TP53INP2, GORASP2, TMEM138, FRG2C, LRRC19, MSANTD1, SYNE1, LAMC3, FYB1, LYRM7, MRPL18, CYTH4, HCFC1R1, THOC6, POLR1B, ALDH3B2, DDX23, CXCL9, COASY, DENND2C, IFIT1B, PTPRU, SPAG8,
PXDN, ERICH4, NRARP, SPAG6, NLRP3, ZNF354A, SLC26A5, NDUFA5, ASB15, SNF8, MYO3B, SEM1, NLGN1, TMEM184B, CPLX1, L3MBTL4, R3HDM4, TNP1, CTC1, ECM1, UBL5, PCNA, EIF3L, PCSK7, TMEM128,
EFEMP2, TP53TG5, MPRIP, TMSB4Y, SPATA2L, DLX4, PIPOX, MBOAT4, CRYM, PKHD1L1, NOD1, RIIAD1, DNAH7, PASD1, PDZK1, ARHGAP26, ZYX, LRRC34, CREB5, RPS7, TMEM123, AASS, PRR29, ZNF382, BMP6,
IL13, CBFA2T2, MRPL30, FAM117A, GIMAP5, EFCAB10, PSENEN, IZUMO1R, AEBP2, DEFB121, FHL5, TEX9, TAGAP, ARHGAP12, ASB12, GNAT1, IL20RB, HLF, BEX2, EVX1, ATP9B, OR10S1, ST8SIA4, TMEM174, TCERG1,
KLHL14, SAMSN1, CDH23, ETV6, CNTLN, IL1A, CPLANE2, IFT122, NKX3-2, AMN, NKIRAS1, SGIP1, RPL15, TUBB, UBQLN3, OR7D4, CAMTA1, ST18, CCDC117, WASF3, CRYBG1, MEN1, RECQL5, MLANA, C1GALT1,
BPI, TEX36, LOC105378220, SCN1A, TSPAN7, MRPL24, SYTL4, TMEM232, ABCB9, SV2A, ACSM1, CASQ2, NEUROD2, SLC26A9, OR52N1, NAMPT, IPO7, CTNNA1, TPH2, AGPAT4, PHKB, ITFG1, CXCR2, TMEM53, NFE2L1,
POLR2G, NKG7, DHX40, ECRG4, NLRP6, CREB3L4, FAM124A, NADK2, GBE1, NEDD4L, MICAL2, SFTPD, TTC39B, EHBP1L1, MFSD6, PIK3C2A, LIN37, KRTAP11-1, SNX6, CD151, TRIR, GNL3, PBRM1, HOXD12, MEAF6,
FLG, FSD1, CHLSN, MYRFL, TMEM233, NDUFA13, GFPT2, CIROP, KRTAP3-3, GALK1, CCNT1, SPMIP11, ASB8, MYO9A, SENP8, RPL27A, OR52R1, SYDE1, ERFE, PLAAT3, CPA1, DSG4, NOG, GLRA3, SNX10,
TEK, GNPAT, ITGA6, HDDC3, KATNIP, SYNDIG1L, PGK2, ANGPTL7, GPD2, ACTL7B, MYOZ3, PRKCB, BCLAF1, POGLUT1, BPIFB4, PRSS27, PSMD9, HSPA14, CDNF, MSANTD7, UTS2B, TLR7, GRIN2D, PAIP2B, GLTP
